# phosphatidylinositol-4,5-bisphosphate binding

Organism: Xenopus laevis
Source: Gene Ontology annotations
Aspect: molecular function
Evidence codes: IEA electronic annotation; ISS sequence or structural similarity

Binding to phosphatidylinositol-4,5-bisphosphate, a derivative of phosphatidylinositol in which the inositol ring is phosphorylated at the 4' and 5' positions.

Genes annotated directly (4):
- amer2.S (APC membrane recruitment protein 2 S homeolog): enables, ISS
- exoc7.L (exocyst complex component 7 L homeolog): enables, IEA
- kcnq1.L (potassium channel, voltage gated KQT-like subfamily Q, member 1 L homeolog): enables, ISS
- rag2.S (recombination activating gene 2 S homeolog): enables, ISS

Identifier: GO:0005546
Synonyms: 1-phosphatidyl-1D-myo-inositol 4,5-bisphosphate binding; phosphatidylinositol 4,5-bisphosphate binding; PtdIns(4,5)P2 binding
Parent terms: is a phosphatidylinositol phosphate binding; is a phosphatidylinositol bisphosphate binding
